# KLF2 (KLF transcription factor 2)

Organism: Homo sapiens
Source: ChEA3 tissue library, lung
Content: genes co-expressed with the factor in samples of this tissue

Co-expressed genes (300):
ZFP36 JUNB CYTH1 ARHGAP45 ITGAL RGCC BTN3A1 BTG2 IL7R IKZF1 ARHGAP30 PER1 FOS ARHGEF1 ADGRE5 PIK3R5 KLF6 DUSP1 TMC8 DENND1C BTN3A3 CCDC69 KCNAB2 CBX7 SUN2
TXNIP CLK1 ARHGEF6 SH2D3C ZAP70 IL10RA S1PR1 RNF166 AKNA ARHGAP4 CSRNP1 MYO1F GIMAP6 NLRC5 GIMAP1 SPATA13 CD48 ARID5A CELF2 PIK3R1 MGAT4A P2RY8 HCLS1 TNFRSF14 STK10
PARVG TSC22D3 RASSF1 MYO1G ETS1 PIK3IP1 ZNF831 JUND SPOCK2 RASGRP2 TMEM273 SNRK NR4A2 MYLIP APOL3 BCL11B TNFSF12 PREX1 ARHGAP25 ITGB2 RNF149 CD37 FLI1 PLCB2 GIMAP5
TBX21 SMAD7 RP11-693N9.2 PPM1M DOCK2 TAGAP EVL TLDC2 NLRC3 CTB-133G6.1 EIF4E3 ICAM3 PTGER4 TGFBR3 HECA LPAR6 JUN HLA-E RBL2 INPP5D FAM53B TBC1D10C PHF11 CDC14A SOCS3
STING1 NR4A1 GABARAPL1 LAPTM5 CORO7 RNF125 IQSEC1 GZMM ITGA4 RCSD1 TSPYL2 CCDC88B KIF21B GIMAP4 FGD3 ABHD17A SUSD6 ZFP36L2 HLA-C RASAL3 ITK SPN CD53 GNG2 CYTH4
APBB1IP ARHGAP9 CDKN1B TNFSF8 FCMR SOCS1 ADCY7 CXCR4 ACAP1 STAT4 TMC6 DEF6 KAT2B GAB3 GMIP EVI2A STAT5A LIMD2 ARHGEF3 NOP53 PTPRC ITM2B EVI2B RIPK3 FAM78A
CYLD IRF1 RNASET2 RASSF5 LCP2 CD5 PARP8 RP11-1094M14.8 UBL3 CYFIP2 SELPLG SHFL SARAF CNOT6L PRDM2 KLF4 TOB1 NCKAP1L PTGER2 SLA DOCK8 WAS ATXN7 RGS14 RASGRP1
GIMAP8 LIME1 MVB12B PSTPIP1 HLA-B IL16 DOCK11 IFITM1 GIMAP1-GIMAP5 MAP4K1 PRKCH PPP2R5A LCP1 PATL2 ACSS1 MATK GLIPR2 TENT5C RORA PLAC8 PPP2R5C PTK2B CTD-2207O23.3 SAMD3 EGR2
PHF1 FCGR3A S1PR4 FAS CX3CR1 RAP1A CERKL UBA7 SAMHD1 PIM1 IKZF5 ITPKB INPP5K ST6GALNAC6 RHOB TRAF3IP3 ARAP2 TNFRSF1B CD69 STAT5B FOSB HIPK1 ISG20 AC013264.1 CD247
CASS4 LRRFIP1 RNPEPL1 GMFG GIMAP7 SH2D2A GCH1 CCL4 RAPGEF1 RALGDS ADA2 PRDM1 SMARCA2 DPEP2 FMNL1 EGR1 HERPUD2 PTPN6 OTUD1 CD28 MSL3 FYN SERINC1 GZMH CASP1
LRRC8C CD4 TAMALIN TAP1 GPR65 LSP1 KLRG1 CD52 MAF FCRL6 CXorf65 PNRC2 SASH3 EFCC1 CASP8 GSDMD MBP ZNF276 PNRC1 NDST2 ZFYVE28 RIPK1 P2RY14 LTB WIPF1
HCST CORO1A NKG7 PRKCQ IPCEF1 ACE CMKLR1 TMEM243 FOSL2 BTG1 LEF1 ITGB7 CCR2 TMEM109 ARRDC2 NFATC2 CTSO RNF38 LY75 RPS6KA1 PRF1 PDE3B CD3E SACM1L STIMATE-MUSTN1
